Organism: Rattus norvegicus
Source: Gene Ontology annotations
Aspect: molecular function
Evidence codes: IEA electronic annotation; IPI physical interaction; ISO sequence orthology; ISS sequence or structural similarity

Genes annotated directly (7):
- Cav3 (caveolin 3): enables, IEA; ISO
- Cnst: enables, IEA; ISO
- Cxadr (CXADR cell adhesion molecule): enables, ISS; ISO
- Gja1 (gap junction protein, alpha 1): enables, IPI with Gja5 PMID:11557558
- Gja5 (gap junction protein, alpha 5): enables, IPI with Gja1 PMID:11557558
- Src (SRC proto-oncogene, non-receptor tyrosine kinase): enables, ISO
- Tjp1 (tight junction protein 1): enables, ISO

GO term: connexin binding
Binding to a connexin, any of a group of related proteins that assemble to form gap junctions.
Identifier: GO:0071253
Parent terms: is a protein binding
